Gene set: cr1
Species: Homo sapiens
Database: Harmonizome dataset GeneRIF Biological Term Annotations
Description: complement component (3b/4b) receptor 1 (Knops blood group). This gene is a member of the receptors of complement activation (RCA) family and is located in the 'cluster RCA' region of chromosome 1. The gene encodes a monomeric single-pass type I membrane glycoprotein found on erythrocytes, leukocytes, glomerular podocytes, and splenic follicular dendritic cells. The Knops blood group system is a system of antigens located on this protein. The protein mediates cellular binding to particles and immune complexes that have activated complement. Decreases in expression of this protein and/or mutations in its gene have been associated with gallbladder carcinomas, mesangiocapillary glomerulonephritis, systemic lupus erythematosus and sarcoidosis. Mutations in this gene have also been associated with a reduction in Plasmodium falciparum rosetting, conferring protection against severe malaria. Alternate allele-specific splice variants, encoding different isoforms, have been characterized. Additional allele specific isoforms, including a secreted form, have been described but have not been fully characterized. [provided by RefSeq, Jul 2008] (NCBI Entrez Gene Database, 1378)
Set type: biological term
Association: gene-biological term associations from literature-supported statements describing functions of genes
Measurement: association by literature curation

Genes (18):
APOE, BIN1, CD55, CD59, CFI, CLU, CR1, CR2, CRIPTO, ENTPD2, FCGR2B, HNF4A, ITGAX, LTBR, NODAL, PICALM, PTPN13, STAT3
